microRNA set: GIN1
Species: Homo sapiens
Database: miEAA, miRTarBase mature

microRNAs (28):
hsa-miR-6817-3p, hsa-miR-942-5p, hsa-miR-4753-3p, hsa-miR-548x-3p, hsa-miR-4495, hsa-miR-380-3p, hsa-miR-548ac, hsa-miR-6873-3p, hsa-miR-4774-3p, hsa-miR-548aj-3p, hsa-miR-130b-5p, hsa-miR-4768-5p, hsa-miR-411-3p, hsa-miR-548ae-3p, hsa-miR-548bb-3p, hsa-miR-6833-3p, hsa-miR-379-3p, hsa-miR-548am-3p, hsa-miR-548ah-3p, hsa-miR-548j-3p, hsa-miR-7110-3p, hsa-miR-548d-3p, hsa-miR-548h-3p, hsa-miR-6836-3p, hsa-miR-548aq-3p,
hsa-miR-129-5p, hsa-miR-3152-5p, hsa-miR-548z
